protein histidyl modification to diphthamide
Candidozyma auris, Gene Ontology annotations

The modification of peptidyl-histidine to 2'-(3-carboxamido-3-(trimethylammonio)propyl)-L-histidine, known as diphthamide, found in translation elongation factor EF-2. The process occurs in eukaryotes and archaea but not eubacteria.

Identifier: GO:0017183
Synonyms: peptidyl-diphthamide anabolism from peptidyl-histidine; peptidyl-diphthamide biosynthetic process from peptidyl-histidine; peptidyl-diphthamide formation from peptidyl-histidine; peptidyl-diphthamide synthesis from peptidyl-histidine
Parent terms: is a protein modification process
Aspect: biological process
Evidence codes: IEA electronic annotation

Genes annotated directly (3):
- CJI97_001766: acts upstream of or within, IEA
- CJI97_003249: acts upstream of or within, IEA
- CJI97_003598: acts upstream of or within, IEA
